SPRR1B (Homo sapiens): relations recorded in MSigDB transcription factor motif sets

SPRR1B has its expression controlled by CEBPA; CEBPB; CEBPD; HLF; JUN.